Organism: Drosophila melanogaster
Source: Alliance of Genome Resources curated wild-type expression

Genes expressed here (3):
- CG2162 (uncharacterized protein): (adult stage, in situ reporter) PMID:20139975
- ey (eyeless): (adult stage, in situ reporter) PMID:20139975
- VGlut (Vesicular glutamate transporter): (adult stage, in situ reporter) PMID:28659283

Structure: glutamatergic local interneuron of the adult antennal lobe
Glutamatergic local interneuron of the adult antennal lobe. The minority of local interneurons of the adult antennal lobe fall into this class. Most of the cell bodies of these interneurons belong to the ventral neuroblast lineage, and a few to the lateral neuroblast lineage.
Identifier: FBbt:00110138
Synonyms: glutamatergic adult AL LN
Parent terms: is a adult antennal lobe local neuron; is a adult glutamatergic neuron
